Gene list: glis2
Organism: Homo sapiens
Source: Harmonizome dataset GeneRIF Biological Term Annotations
Set type: biological term
Association: gene-biological term associations from literature-supported statements describing functions of genes
Measurement: association by literature curation
GLIS family zinc finger 2. This gene is a member of the GLI-similar zinc finger protein family and encodes a nuclear transcription factor with five C2H2-type zinc finger domains. The protein encoded by this gene is widely expressed at low levels in the neural tube and peripheral nervous system and likely promotes neuronal differentiation. It is abundantly expressed in the kidney and may have a role in the regulation of kidney morphogenesis. p120 regulates the expression level of this protein and induces the cleavage of this protein's C-terminal zinc finger domain. This protein also promotes the nuclear translocation of p120. Mutations in this gene cause nephronophthisis (NPHP), an autosomal recessive kidney disease characterized by tubular basement membrane disruption, interstitial lymphohistiocytic cell infiltration, and development of cysts at the corticomedullary border of the kidneys.[provided by RefSeq, Jan 2010] (NCBI Entrez Gene Database, 84662)

Genes (4):
CTNNB1, CTNND1, GLIS2, TRIM32
